# vacuole-isolation membrane contact site

Organism: Rattus norvegicus
Source: Gene Ontology annotations
Aspect: cellular component
Evidence codes: ISO sequence orthology

An organelle membrane contact site formed at the junction of the vacuolar membrane and the isolation membrane or phagophore in response to starvation or other stresses, leading to the formation of the autophagosome.

Genes annotated directly (1):
- Atg16l1 (autophagy related 16-like 1): located in, ISO

Identifier: GO:0120095
Synonyms: vacuole-IM contact site; vacuole-phagophore contact site
Parent terms: is a organelle membrane contact site
